GO term: zymosterol biosynthetic process
Species: Caenorhabditis elegans
Database: Gene Ontology annotations
Description: The chemical reactions and pathways resulting in the formation of zymosterol, (5alpha-cholesta-8,24-dien-3beta-ol).
Identifier: GO:0036197
Synonyms: zymosterol anabolism; zymosterol biosynthesis; zymosterol formation; zymosterol synthesis
Parent terms: is a sterol biosynthetic process; is a zymosterol metabolic process; is a secondary alcohol biosynthetic process
Aspect: biological process
Evidence codes: IBA biological aspect of ancestor

Genes annotated directly (1):
- F35C8.5 (Cholesterol 25-hydroxylase-like protein): involved in, IBA
